Organism: Rattus norvegicus
Source: Gene Ontology annotations
Aspect: biological process
Evidence codes: ISS sequence or structural similarity

Genes annotated directly (1):
- Pum3 (pumilio RNA-binding family member 3): involved in, ISS

Further genes annotated to more specific terms (1):
Banf1

GO term: regulation of protein ADP-ribosylation
Any process that modulates the frequency, rate or extent of protein ADP-ribosylation. Protein ADP-ribosylation is the transfer, from NAD, of ADP-ribose to protein amino acids.
Identifier: GO:0010835
Synonyms: regulation of protein amino acid ADP-ribosylation
Parent terms: is a regulation of transferase activity
Child terms with annotated genes: negative regulation of protein ADP-ribosylation (1)
